Organism: Nakaseomyces glabratus CBS 138
Source: Gene Ontology annotations
Aspect: molecular function
Evidence codes: IEA electronic annotation

Genes annotated directly: enables, IEA (5):
- CAGL0F05621g
- CAGL0H08239g
- HST1 (HST1)
- HST2 (histone deacetylase HST2)
- SIR2 (SIR2)

GO term: NAD+ binding
Binding to the oxidized form, NAD, of nicotinamide adenine dinucleotide, a coenzyme involved in many redox and biosynthetic reactions.
Identifier: GO:0070403
Synonyms: NAD (oxidized) binding; oxidized NAD binding; oxidized nicotinamide adenine dinucleotide binding
Parent terms: is a anion binding; is a NAD binding
